# EVEROLIMUS

Organism: Homo sapiens
Source: DGIdb

Targets (34):
- ATM (ATM serine/threonine kinase): JAX-CKB
- CDKN2A (cyclin dependent kinase inhibitor 2A): JAX-CKB
- ESR1 (estrogen receptor 1): CGI, FDA, PharmGKB
- PTEN (phosphatase and tensin homolog): CGI, CIViC, ClearityFoundationBiomarkers, JAX-CKB
- AKT3 (AKT serine/threonine kinase 3): inhibitor; MyCancerGenomeClinicalTrial
- FLCN (folliculin): CGI, CIViC
- AR (androgen receptor): DTC
- CTNNB1 (catenin beta 1): CGI, JAX-CKB
- AKT1 (AKT serine/threonine kinase 1): inhibitor; CGI, MyCancerGenomeClinicalTrial
- KRAS (KRas proto-oncogene, GTPase): ClearityFoundationBiomarkers
- PBRM1 (polybromo 1): CGI, CIViC, JAX-CKB
- BRAF (B-Raf proto-oncogene, serine/threonine kinase): CIViC, JAX-CKB
- STK11 (serine/threonine kinase 11): CGI, DoCM, JAX-CKB
- FLT3 (fms related receptor tyrosine kinase 3): JAX-CKB
- PIK3R1 (phosphoinositide-3-kinase regulatory subunit 1): PharmGKB
- TSC2 (TSC complex subunit 2): CGI, CIViC, OncoKB
- AKT2 (AKT serine/threonine kinase 2): inhibitor; MyCancerGenomeClinicalTrial
- PIK3CA (phosphatidylinositol-4,5-bisphosphate 3-kinase catalytic subunit alpha): CGI, CIViC, ClearityFoundationBiomarkers, JAX-CKB
- ESR2 (estrogen receptor 2): PharmGKB
- RET (ret proto-oncogene): JAX-CKB
- TSC1 (TSC complex subunit 1): CGI, CIViC, OncoKB
- VHL (von Hippel-Lindau tumor suppressor): CIViC, JAX-CKB
- NRAS (NRAS proto-oncogene, GTPase): CIViC, JAX-CKB
- ERBB2 (erb-b2 receptor tyrosine kinase 2): CGI, FDA, PharmGKB
- NF2 (NF2, moesin-ezrin-radixin like (MERLIN) tumor suppressor): CGI, CIViC
- HRAS (HRas proto-oncogene, GTPase): CIViC, JAX-CKB
- MTOR (mechanistic target of rapamycin kinase): inhibitor; CGI, CIViC, ClearityFoundationClinicalTrial, DTC, DoCM, GuideToPharmacology, MyCancerGenome, MyCancerGenomeClinicalTrial, OncoKB, TALC, TEND, TTD, TdgClinicalTrial
- FGFR4 (fibroblast growth factor receptor 4): PharmGKB
- NF1 (neurofibromin 1): CGI
- BAP1 (BRCA1 associated deubiquitinase 1): CIViC
- KDM5C (lysine demethylase 5C): CIViC
- RPTOR (regulatory associated protein of MTOR complex 1): PharmGKB
- ARID1A (AT-rich interaction domain 1A): JAX-CKB
- FKBP1A (FKBP prolyl isomerase 1A): inhibitor; ChEMBL, ClearityFoundationClinicalTrial, DTC
